microRNA set: N28178
Species: Mus musculus
Database: miEAA, miRTarBase mature

microRNAs (4):
mmu-miR-24-3p, mmu-miR-362-5p, mmu-miR-9-5p, mmu-miR-7b-5p
